Organism: Homo sapiens
Source: miEAA, HMDD precursor

microRNAs (15):
hsa-mir-141, hsa-mir-17, hsa-mir-182, hsa-mir-200a, hsa-mir-200b, hsa-mir-200c, hsa-mir-206, hsa-mir-20a, hsa-mir-210, hsa-mir-34a, hsa-mir-34b, hsa-mir-34c, hsa-mir-409, hsa-mir-429, hsa-mir-495

microRNA set: Sarcoma [unspecific]
